Gene set: PMC9538974-JCB 202111137 TableS3.xlsx-AD16 EX527 Down Genes GO BP-Unnamed 32
Species: Homo sapiens
Database: Enrichr library Rummagene signatures
Study: PMC9538974
Set type: gene sets mined from supplementary tables of open-access papers
Resource: https://rummagene.com/

Labelled down (18):
AGT, ANXA2, ANXA2P2, CAT, CAV2, CEBPA, COL1A1, FERMT1, ID1, LOX, PSMB10, PSMB3, PTGES, SERPINE1, SHMT1, SMOC2, SNAI2, SULF2
